Organism: Homo sapiens
Source: Gene Ontology annotations
Aspect: molecular function
Evidence codes: EXP inferred from experiment; IEA electronic annotation; TAS traceable author statement

Genes annotated directly (1):
- DHCR24: enables, EXP PMID:11519011; TAS; IEA

GO term: Delta24-sterol reductase activity
Catalysis of the reaction: NADP+ + 5-alpha-cholest-7-en-3-beta-ol = NADPH + H+ + 5-alpha-cholesta-7,24-dien-3-beta-ol.
Identifier: GO:0050614
Synonyms: D24-sterol reductase activity
Parent terms: is a oxidoreductase activity, acting on the CH-CH group of donors, NAD or NADP as acceptor
